Gene list: BL7583 (WDR21A)
Species: Homo sapiens
Database: Harmonizome dataset NURSA Protein Complexes
Set type: protein complex
Association: protein-protein complex associations by identification of protein in complex recovered using IP-MS
Measurement: protein complex by immuno-precipitation followed by mass spectrometry

Genes (50):
ACTG1, ANP32CP, CCDC157, CCDC88C, CCT3, DBT, DDX17, DDX39A, DLAT, DNAH5, EEF1A1, EEF1A2, EIF4A2, EPRS1, FHL3, FLNA, GTF2I, HNRNPU, HSP90AA1, HSP90AB1, HSPA2, HSPA5, HSPA6, HSPA8, IGFBP3,
LMNA, MAD1L1, MKI67, MYH11, NUMA1, PARP1, PCBP2, PDHX, RBBP7, RUVBL2, SMARCC2, TCOF1, TENT2, TOP2A, TOP2B, TRIP13, TUBA1C, TUBA3E, TUBB, TUBB2A, TUBB4B, TUBB6, TUBB7P, UBQLN4, XRCC6
